response to selenium ion (GO:0010269)
Homo sapiens, miEAA, GO Annotations indirect mature

microRNAs (18):
hsa-miR-1587, hsa-miR-4674, hsa-miR-4537, hsa-miR-4437, hsa-miR-4733-3p, hsa-miR-505-5p, hsa-miR-125a-5p, hsa-miR-1911-3p, hsa-miR-8060, hsa-miR-4691-3p, hsa-miR-3147, hsa-miR-3620-5p, hsa-miR-6793-3p, hsa-miR-1226-3p, hsa-miR-4259, hsa-miR-634, hsa-miR-92b-3p, hsa-miR-4670-3p
